positive regulation of receptor signaling pathway via STAT
Xenopus laevis, Gene Ontology annotations

Any process that activates or increases the frequency, rate or extent of receptor signaling pathway via STAT.

Identifier: GO:1904894
Synonyms: positive regulation of kinase activated-STAT cascade; positive regulation of kinase-STAT cascade; positive regulation of STAT signalling pathway; up regulation of kinase activated-STAT cascade; up regulation of kinase-STAT cascade; up regulation of STAT cascade
Parent terms: is a positive regulation of signal transduction; is a regulation of receptor signaling pathway via STAT
Regulates: positively regulates cell surface receptor signaling pathway via STAT
Aspect: biological process
Evidence codes: IMP mutant phenotype

Genes annotated directly (2):
- map3k7.L (mitogen-activated protein kinase kinase kinase 7 L homeolog): acts upstream of or within, IMP (has input stat3.L) PMID:15004007
- nlk.2.S (nemo-like kinase, gene 2 S homeolog): acts upstream of or within, IMP PMID:15004007
